Organism: Homo sapiens
Source: Gene Ontology annotations
Aspect: cellular component
Evidence codes: ISS sequence or structural similarity

Genes annotated directly (1):
- MUC2 (mucin 2, oligomeric mucus/gel-forming): located in, ISS

GO term: inner mucus layer
The inner of two mucus layers secreted by epithelial cells in the colon; the inner mucus layer is firmly attached to the epithelium, is densely packed with a compact stratified appearance and is devoid of bacteria.
Identifier: GO:0070702
Parent terms: is a mucus layer
